Organism: Mus musculus
Source: UniBind robust binding sites (part 2 of 2)
Method: ChIP-seq peaks with a well-placed motif match, within 1000 bases of a transcription start site; from most of the collection's experiments

Genes with a site, most supported first, continued:
Hecw1, Mplkip, Sugct, Vps41, Trim27, Abt1, H2bc7, H2ac7, ENSMUSG00000105924, H1f1, Gm11365, E2f3, Ripk1, Serpinb6a, Tubb2a, Gm48703, ENSMUSG00000114525, Txndc5, Bloc1s5, Gm47400, Gm47061, Tmem170b, Hivep1, Gm33195, Gm27007,
ENSMUSG00000113492, Mylip, Nhlrc1, Gm37238, ENSMUSG00000095214, Phf2, ENSMUSG00000086889, Fam120a, Card19, Fgd3, Ippk, Cenpp, Nol8, Cks2, Gm26651, ENSMUSG00000025867, Simc1, Higd2a, Nop16, Ddx46, Kif27, Habp4, Ctsl, Ptdss1, Mterf3,
Gm28557, Zfp493, Adcy2, ENSMUSG00000113121, Irx2, ENSMUSG00000093587, Ndufs6, Mrpl36, Cep72, Glrx, Slf1, 2210408I21Rik, ENSMUSG00000114639, ENSMUSG00000089827, Zfyve16, Scamp1, Ap3b1, Gm9776, Wdr41, F2rl1, Iqgap2, Hmgcr, Gm48881, Map1b, Gm26559,
Cdk7, Smim15, ENSMUSG00000098836, ENSMUSG00000099323, Gpbp1, Mier3, Map3k1, ENSMUSG00000085204, Plpp1, Pelo, Gm10734, Dnase1l3, Atxn7, Il3ra, Gm48860, Rpl15, Nkiras1, Ube2e1, Anxa7, Samd8, Pde12, ENSMUSG00000096052, Mir7672, Tasor, Tkt,
Stimate, Glt8d1, Spcs1, Dph3, Oxnad1, Ncoa4, Chat, ENSMUSG00000097794, Slc18a3, A630023A22Rik, Gpr15lg, Samd4, ENSMUSG00000115100, Fbxo34, Naa30, Chd8, Gm43766, Dad1, Mrpl52, ENSMUSG00000096030, Lrp10, ENSMUSG00000115767, Prmt5, Pabpn1, Slc22a17,
Dhrs4, ENSMUSG00000053588, Tgm1, Nynrin, Atp12a, Micu2, ENSMUSG00000097303, Cab39l, Setdb2, Mipep, Mipepos, Spryd7, Ints6, Tdh, Prss52, 4930471C04Rik, Fzd3, Clu, Ebf2, Nefm, Ccar2, Mlnr-ps, Lcp1, ENSMUSG00000089733, Slc25a30,
Tsc22d1, Ccdc122, Lacc1, Enox1, Vwa8, Zfp957, Diaph3, Bora, Mzt1, Pibf1, Dis3, ENSMUSG00000115366, Uchl3, Cln5, Mir6391, Mbnl2, Stk24, Pcca, Tmtc4, Rpl37, Ttc33, ENSMUSG00000087532, Nup155, Lmbrd2, Skp2,
Dnajc21, Brix1, Rad1, Drosha, 6030458C11Rik, Basp1, Gm5468, Rnf19a, Zfp706, Gm26766, Ubr5, Lrp12, Emc2, Gm10373, Ebag9, Rad21, Ext1, Atad2, Tyw2, Cyrib, Kcnk9, Gm49459, ENSMUSG00000099958, Mroh5, Rhpn1,
Pycr3, Ccdc166, Slc39a4, Il2rb, Tmem184b, Gm16575, Apobec3, L3mbtl2, Rangap1, Tef, Aco2, Phf5a, Poldip3, Rnu12, Nup50, Ribc2, Smc1b, Atxn10, AU022754, Cdpf1, Creld2, Alg12, Sbf1, Adm2, C230037L18Rik,
Rabl2, Tmem117, Gm17546, Arid2, Tmem106c, Ccnt1, ENSMUSG00000091050, Cacnb3, Fkbp11, Wnt1, Prph, Mcrs1, 1700120C14Rik, Racgap1, Smarcd1, Cers5, Larp4, ENSMUSG00000100084, Slc11a2, Gm5475, Smagp, Tmdd1, Zfp740, Aaas, Gm36246,
Atp5mc2, Mir688, Cbx5, Hnrnpa1, Zfp385a, Gm37322, Zfp263, Crebbp, Glis2, Coro7, Cdip1, Rogdi, Glyr1, Ubn1, Eef2kmt, Hapstr1, Clec16a, Socs1, Zc3h7a, Mpv17l, Pdxdc1, Mzt2, Spidr, Yars2, Sdf2l1,
Rimbp3, Lztr1, Fam246a, Slc25a1, Rps2-ps7, Cldn5, Hira, Mrpl40, Map6d1, ENSMUSG00000116913, Fgf12, Opa1, Pigx, Cep19, Tnk2, Osbpl11, Pdia5, Sema5b, Slc49a4, Hspbap1, ENSMUSG00000086324, ENSMUSG00000095851, Zdhhc23, Naa50, Atp6v1a,
Usf3, BC016579, Tomm70a, Riox2, Stx19, Gm49226, ENSMUSG00000116993, ENSMUSG00000055972, Tiam1, Scaf4, Urb1, Olig1, Gm7856, Donson, Gm10785, Cbr3, Hlcs, A630089N07Rik, Gm49797, Gm41517, Ezr, Acat2, Psmb1, Tbp, Pdcd2,
Gm7177, Chd1, BC002059, Zfp677, Gm50433, Zfp52, Zfp760, Zfp947, Zfp994, Gm7072, Zfp13, Hcfc1r1, Thoc6, Pkmyt1, ENSMUSG00000117488, Ccnf, E4f1, Traf7, Snord60, Rab26os, Rpl3l, Spsb3, Nubp2, Ift140, Cramp1,
Telo2, Unkl, Haghl, Ccdc78, Fbxl16, Stub1, Mcrip2, Pigq, Capn15, Rab11fip3, Mrpl28, Fam234a, Ergic1, Kifc5b, Syngap1, Gm49774, Taf11, Anks1, Fance, Rpl10a, Gm49889, Fkbp5, Brpf3, Gm49864, Stk38,
Cdkn1a, Zfand3, Gm50019, Tmprss3, A530088E08Rik, Cyp4f39, Zfp870, Cyp4f41-ps, Zfp472, ENSMUSG00000083522, Rnf5, Atf6b, Vars1, Bag6, Prrc2a, Gm23442, Psors1c2, Flot1, Mrps18b, Ppp1r10, Gnl1, Prr3, ENSMUSG00000092368, H2-T13, Adgrf4,
Adgrf5, Slc35b2, Hsp90ab1, Mrpl14, Tmem63b, Polr1c, Yipf3, Mir6976, Srf, Mrpl2, Klc4, Mea1, Klhdc3, Ppp2r5d, Tomm6, Tomm6os, Frs3, Gm21981, Foxp4, Yju2, Gm16712, Sh3gl1, Kdm4b, Fer, A930002H24Rik,
Ndufv2, Zbtb14, Gm20703, Tgif1, Gm9320, Mir1195, Emilin2, Ndc80, Mettl4-ps1, Alk, Spast, Birc6, Atl2, Gemin6, Map4k3, ENSMUSG00000054957, Pkdcc, Bambi, Epc1, Mpp7, Fzd8, Thoc1, Osbpl1a, Dsc2, Dsg2,
Gm10269, Trappc8, Klhl14, 4930426D05Rik, Mapre2, Polr2d, Gm26533, Epb41l4aos, Gm23639, Sil1, Gm50149, Prob1, ENSMUSG00000100320, Gm41693, ENSMUSG00000118358, Ndufa2, Ik, Gm24401, Hdac3, Rell2, Pcdh1, ENSMUSG00000089983, Gnpda1, Nr3c1, Rbm27,
Gm4013, Tcerg1, ENSMUSG00000099024, Dcp2, Trim36, ENSMUSG00000103616, Sema6a, Hsd17b4, Smim3, Tcof1, Csf1r, Csnk1a1, Pcyox1l, Fech, Gm50354, Gm50353, Oacyl, Pmaip1, Tcf4, Myo5b, Acaa2, ENSMUSG00000076229, ENSMUSG00000117754, Gm20544, Smad7,
Pard6g, Slc66a2, Gm50311, Cndp2, Ppp6r3, Lrp5, Unc93b1, Aldh3b2, Ndufv1, Tmem134, ENSMUSG00000097233, Actn3, Zdhhc24, B4gat1, Gm50388, Eif1ad, Banf1, Mus81, Scyl1, Malat1, Slc25a45, Tigd3, Syvn1, Vps51, Cdca5,
Zfpl1, Fkbp2, Stip1, Rcor2, Mir6991, Rtn3, Slc3a2, Snora57, 1810009A15Rik, Mir5136, Gm49416, Ahnak, Asrgl1, ENSMUSG00000024658, Dagla, Lrrc10b, Tmem138, Cyb561a3, Gm6501, Mrpl16, Osbp, Zfp91, Lpxn, Gm44505, Gnaq,
Vps13a, ENSMUSG00000046388, 2410080I02Rik, Kank1, Gm35554, Plpp6, Spata6l, Cdc37l1, Jak2, Rln1, ENSMUSG00000117964, Asah2, ENSMUSG00000117664, Ankrd22, Ppp1r3c, Fgfbp3, Marchf5, Cpeb3, Cep55, ENSMUSG00000069554, Fra10ac1, Pgam1, Golga7b, Hps1, Gm16244,
Ndufb8, Pax2, Slf2, Lzts2, Armh3, 4930505N22Rik, Ldb1, Trim8, Cnnm2, Stn1, Xpnpep1, Mxi1, Casp7, Trub1, Atrnl1, Sfxn4, Meig1, Suv39h2, Fam107b, Dhtkd1, Ankrd16, Fbh1, Dnajc1, Etl4, ENSMUSG00000098575,
Il36rn, Tubb4b, Rnf224, Anapc2, Ssna1, Abca2, Camsap1, Sec16a, 0610009E02Rik, Surf6, Med22, Rpl7a, Vav2, Rxra, Col5a1, ENSMUSG00000085766, Olfm1, Pierce1, Gtf3c5, Ddx31, Gtf3c4, Zer1, Spout1, Dolpp1, ENSMUSG00000075416,
Fubp3, Abl1, Ralgps1, Pbx3, Phf19, Crb2, ENSMUSG00000083722, Orc4, Mbd5, Rnd3, Rif1, Stam2, Arl6ip6, Prpf40a, Gm13531, Pkp4, Ccdc148, Tanc1, Marchf7, Csrnp3, Tlk1, Itga6, Ola1, Scrn3, Cirsr,
Atf2, Hoxd13, Hoxd11, Nckap1, Zdhhc5, ENSMUSG00000097187, Timm10, Slc43a3, Mtch2, Acp2, ENSMUSG00000086206, Ambra1, Phf21a, Gm10801, Elf5, ENSMUSG00000083495, Fbxo3, 4931422A03Rik, Mettl15, Meis2, ENSMUSG00000099470, Spred1, Pak6, Bahd1, Spint1,
Vps18, Ltk, Rpap1, Frmd5, Eif3j1, ENSMUSG00000104603, Shf, Spata5l1, Cops2, Galk2, Snrnp200, 1810024B03Rik, Bcl2l11, Slc20a1, Gm56350, Stk35, Vps16, Pced1a, Cenpb, Pank2, Rassf2, Gpcpd1, Jag1, Sptlc3, Rrbp1,
Rbbp9, Syndig1, ENSMUSG00000074737, Zfp1001, Nsfl1c, Slc52a3, Rem1, Tpx2, Dnmt3b, ENSMUSG00000079000, Eif6, Gm16098, Sack1c, Ergic3, 6430550D23Rik, Cnbd2, Scand1, ENSMUSG00000055494, Tgif2, 5730471H19Rik, Rbl1, Rpn2, Mroh8, Src, Ppp1r16b,
Sack1d, Gm14221, Chd6, Gm45447, Fitm2, ENSMUSG00000053353, Sdc4, Ncoa5, Prex1, Trp53rkb, Cse1l, Slc9a8, Rnf114, Spata2, Snai1, Adnp, Atp9a, Gm14261, Rae1, Pmepa1, Pmepa1os, Gnasas1, ENSMUSG00000098342, ENSMUSG00000098535, Ogfr,
Gid8, Dido1, Mir124a-3, ENSMUSG00000098051, Ppdpf, Slc2a4rg-ps, Dnajc5, Samd10, Polr3k, ENSMUSG00000103245, Chmp4c, Snx16, Rbis, Gm38151, Ca3, Ythdf3, Armc1, Hltf, Nceh1, Mir7008, Zmat3, Actl6a, Ndufb5, Mrpl47, Usp13,
Fxr1, Gm43077, Sox2, Anxa5, Mir7009, Gm5148, Hspa4l, ENSMUSG00000085174, Frem2, Ccna1, 4931419H13Rik, Serp1, Eif2a, ENSMUSG00000106553, Mbnl1, Gmps, Ppm1l, Tmem144, Gask1b, ENSMUSG00000102191, Sfrp2, Tmem131l, Fhdc1, Mettl25b, Isg20l2,
Cct3, Tsacc, Paqr6, ENSMUSG00000096792, Sema4a, Khdc4, Gm43714, Msto1, ENSMUSG00000086389, Flad1, Cks1b, Shc1, Pygo2, Slc39a1, Dennd4b, BC021767, Pogz, ENSMUSG00000084846, Gabpb2, Gm16740, Prune1, Anxa9, Prkab2, Notch2, Spag17,
Gdap2, Wdr3, Tspan2, Tspan2os, Trim33, Lrig2, ENSMUSG00000105659, ENSMUSG00000105355, Gstm4, Gnai3, Vav3, Prmt6, ENSMUSG00000105509, Sass6, Trmt13, Alg14, ENSMUSG00000057359, Mir760, ENSMUSG00000105057, Bcar3, Pde5a, Camk2d, Ap1ar, Gm43653, Rpl34,
Gm42997, Lef1, Cisd2, Ube2d3, 4930539J05Rik, Mttp, Stpg2, Gtf2b, ENSMUSG00000074196, Nexn, Zzz3, Ankrd13c, Tmem68, Tgs1, Rps20, Gm24016, Chd7, Asph, ENSMUSG00000092724, Ndufaf6, Tmem64, Nbn, Ccnc, Mdn1, Dnaja1,
Mir207, ENSMUSG00000094959, Mir5123, B4galt1, ENSMUSG00000087623, Dnajb5, Melk, ENSMUSG00000087383, Trim14, Gm16731, Tmeff1, Pgap4, ENSMUSG00000086267, Rad23b, Ctnnal1, Txn1, Slc31a1, Fkbp15, Col27a1, Megf9, Tle1, C630043F03Rik, Nfib, Snapc3, Hacd4,
Klhl9, Gm26566, Mtap, Gm12609, Elavl2, Junos, Dock7, Ror1, Ak4, Dnajc6, Mier1, Dnai4, Usp24, Gm12746, Lrrc42, Ift25, Lrp8, Lrp8os3, Cc2d1b, Gm12743, Mir761, Foxd2, Foxd2os, ENSMUSG00000028700, Prdx1,
ENSMUSG00000096280, Eri3, Dph2, Elovl1, Ybx1, Gm37817, Nfyc, Hpcal4, Macf1, Utp11, Fhl3, Snip1, Zc3h12a, Mnmip1, Adprs, Ago1, Clspn, Phc2, Rnf19b, 1700086P04Rik, 1700003M07Rik, Pef1, Sdc3, Ptpru, Gmeb1,
Phactr4, Eya3, Xkr8, Gpr3, Rps6ka1, Lin28a, Sh3bgrl3, Cep85, Tmem50a, Gm12982, Stpg1, Srsf10, Fuca1, Wnt4, Hp1bp3, Ddost, Pink1, ENSMUSG00000098364, Pla2g2c, Ubxn10, ENSMUSG00000094359, Pax7, Atp13a2, Zbtb17, Efhd2,
Gm29367, Vps13d, ENSMUSG00000082195, Miip, Fv1, Fbxo6, Pgd, Ctnnbip1, Clstn1, Pik3cd, Tmem201, H6pd, Park7, Tnfrsf9, Camta1, Phf13, Zbtb48, Ajap1, Lrrc47, Smim1, Wrap73, Hes5, Gm20421, Rer1, Morn1,
Gabrd, Nadk, Mib2, Mrpl20, Aurkaip1, Acap3, Pusl1, Agrn, ENSMUSG00000096042, Fzd1, Steap1, Dbf4, Slc25a40, Crot, ENSMUSG00000099209, Gm37153, Sema3e, Gm29254, Phtf2, Tmem60, Armc10, Fbxl13, Hycc1, Klhl7, Cdk5,
Nub1, Rheb, 1700096K18Rik, Cnpy1, Ube3c, Slc35f6, Mir5625, Dpysl5, Agbl5, Ost4, Cad, Zfp513, Slc4a1ap, Supt7l, Rbks, Babam2, Fosl2, Gm43852, Slbp, ENSMUSG00000106834, Tmem129, Tacc3, Mxd4, Tnip2, Sh3bp2,
Rgs12, Lrpap1, Cpz, Wfs1, Zbtb49, Lyar, Zfp518b, Nkx3-2, Prom1, Pi4k2b, Stim2, Arap2, Pds5a, ENSMUSG00000107125, Bend4, ENSMUSG00000097840, ENSMUSG00000106832, Ociad1, Cwh43, Sgcb, Gm43799, Snora26, Dancr, Gm43416, Srd5a3,
Tmem165, Hopx, Adgrl3, Cenpc1, Rufy3, Cox18, ENSMUSG00000106863, Sdad1, Shroom3, Paqr3, Prdm8, Hnrnpd, 5430416N02Rik, ENSMUSG00000098711, ENSMUSG00000098793, Gm42690, Mrps18c, Helq, Gm43511, Nudt9, Gm43545, Hfm1, Btbd8, Pigg, Gm43081,
Zfp1007, ENSMUSG00000072762, Gm15446, Ulk1, Gm42780, Asphd2, 2900026A02Rik, Ficd, Ssh1, Ankrd13a, 4930515G01Rik, Gm57857, Cabp1, Rnf10, Rplp0, Rab35, 1110006O24Rik, Bicdl1, Cit, Gm14508, BC051077, Rfc5, ENSMUSG00000086075, Ptpn11, Naa25,
Mapkapk5, Adam1a, Gm42878, Aldh2, Gm42879, Rnf34, Mlxip, Gm15747, Ogfod2, ENSMUSG00000085433, Sbno1, ENSMUSG00000099144, ENSMUSG00000098350, Tmem132c, Stx2, Sfswap, ENSMUSG00000104873, Chchd2, Caln1, Castor2, Gm15627, Gm42885, Hspb1, Ephb4, Actl6b,
Cops6, Cox19, Psmg3, Gm26938, Amz1, Tnrc18, Spdye4b, Rbak, Zdhhc4, ENSMUSG00000089889, Fam220a, Smim10l3, Ccz1, ENSMUSG00000093856, Bhlha15, Cyp3a57, Mtif3, Pan3, Slc46a3, Gm15408, Hsph1, Pon3, Sdhaf3, Gm26774, Asns,
Coxfa4, Thsd7a, Smim30, 1110019D14Rik, ENSMUSG00000098767, Hyal4, Snd1, Lrrc4, Impdh1, Calu, Kcp, ENSMUSG00000097137, Tnpo3, Nrf1, Rncr4, 1700012C14Rik, Mir29b-1, Mir29a, Akr1b10, Zc3hav1l, Casp2, Zyx, Gm44284, Ezh2, Zfp398,
Zfp467, Sspo, Ccdc126, ENSMUSG00000107993, Skap2, Gm44077, Gm16499, Abcg2, Immt, Gm44771, Loxl3, Dok1, Mrpl53, ENSMUSG00000087578, Bola3, Dysf, Cct7, Pradc1, Pcyox1, C87436, Gmcl1, Gm44036, Tpra1, Plxna1, ENSMUSG00000045095,
Tmf1, ENSMUSG00000083086, Foxp1, Il17re, Hrh1, Gm17482, Tmem40, Washc2, 9530062K07Rik, Zfand4, Gm44103, Zfp637, Hnrnpf, Gm43863, Zfp9, Fbxl14, Wnk1, Iqsec3, Ptms, ENSMUSG00000055818, Mlf2, Cops7a, Zfp384, Mrpl51, Ncapd2,
Tapbpl, Cd9, ENSMUSG00000101162, Gm16303, Gm42738, Clec12a, Olr1, Ybx3, 4933406J09Rik, Bcl2l14, Gprc5a, Gm44401, Pik3c2g, Etfrf1, Dnai7, Rassf8, Caprin2, Sinhcaf, Gm10203, AU018091, Mir935, Ttyh1, 9430041J12Rik, Eps8l1, Ppp1r12c,
Brsk1, Cox6b2, Tmem238, Zfp579, Rasl2-9, Zfp667, Gm20715, Zfp773, Zfp110, Zscan22, Zbtb45, Chmp2a, Nop53, ENSMUSG00000093249, Bicra, Kptn, Inafm1, Gm44589, Gm44561, Meiosin, Eml2, Mir330, Opa3, Clptm1, Apoe,
Cadm4, Dmrtc2, Lypd4, Pafah1b3, Hnrnpul1, Numbl, ENSMUSG00000084974, Sertad3, Sertad1, Zfp60, Pak4, Spint2, Dpf1, Gm44632, Zfp790, Zfp383, Cox7a1, Gm26810, Nphs1os, Rbm42, Chst8, Nudt19, ENSMUSG00000097509, Zfp507, E130304I02Rik,
Tshz3, 1600014C10Rik, ENSMUSG00000108332, Zfp788, 1700008O03Rik, Myh14, Nosip, Prrg2, Gys1, Ruvbl2, ENSMUSG00000076036, Bax, Plekha4, Ppp1r15a, Fut2, Sphk2, Rpl18, Nomo1, Tsg101, Uevld, E2f8, Gm2788, Nav2, Herc2, Gm34121,
Atp10a, Klf13, Selenos, Gm45081, Gm16158, Arrdc4, Gm44808, Gm44686, Chaserr, Polg, ENSMUSG00000108599, Mir9-3hg, Idh2, Ngrn, Iqgap1, Acer3, Pold3, Lipt2, Rab6a, Mrpl48, Folr1, Lrrc51, Rrm1, Trim21, Trim68,
Gm45527, Or51ac3, Gm8667, Cckbr, Rrp8, Ilk, Syt9, Ppfibp2, Tmem9b, 4930431P19Rik, Zfp143, ENSMUSG00000073867, Wee1, Adm, Rnf141, Far1, Cyp2r1, Itpripl2, Gm45236, Ccp110, Lyrm1, Dcun1d3, Gm15774, Dctn5, Palb2,
Rbbp6, ENSMUSG00000108452, Tnrc6a, Katnip, Gtf3c1, Bola2, Slx1b, Aldoa, Kctd13, Cd2bp2, Zfp553, Zfp768, Gm39090, Bcl7c, Mir762, Ctf1, Gm21974, Prss36, Zfp696, Tial1, Gm32816, Sec23ip, Gm44672, Ate1, Chst15,
Fgfr2, Ctbp2, Dhx32, Mki67, Inpp5a, Rnh1, Sct, Ap2a2, Mob2, Dusp8, ENSMUSG00000109958, Prr33, Mrpl23, ENSMUSG00000099240, Mrgpre, Cttn, Gm14376, Naxd, Tubgcp3, 4931415C17Rik, Grtp1, ENSMUSG00000099338, Slc9d1, Dcun1d2, ENSMUSG00000107742,
Gas6, Cln8, Gins4, ENSMUSG00000109237, Nsd3, Ash2l, Rnf170, Hook3, Gm45692, Plpbp, ENSMUSG00000091154, Gsr, Cldn23, Trmt9b, Cdkn2aip, Tenm3, Hpgd, Zfp930, Zfp964, Atp13a1, Zfp866, Lpar2, Pbx4, Gatad2a, Armc6,
Sugp2, Pgpep1, Jund, ENSMUSG00000080058, Map1s, Use1, Ankle1, Mvb12a, Pgls, Jak3, ENSMUSG00000110685, Zfp617, Ap1m1, Large1, Lsm6, Anapc10, Abce1, Asf1b, Gm10644, 1700067K01Rik, Gm37352, Mri1, Gm50464, Farsa, Gcdh,
Gpt2, Cnep1r1, Sall1, Gm6658, Mt2, Gm45774, Mt1, Herpud1, Gm15890, Psme3ip1, Rspry1, Dok4, Adgrg1, Gins3, E2f4, Carmil2, Cenpt, Thap11, Zfp90, Zfhx3, Txnl4b, Dhx38, Ist1, Il34, ENSMUSG00000085068,
Exosc6, Tmem170, Mon1b, Gcsh, Gm20694, Gm26971, Gins2, ENSMUSG00000097773, Cox4i1, Emc8, Gm27021, Gm37497, Banp, Gm27011, Zfpm1, Zc3h18, A530010L16Rik, Acsf3, Gm39271, Gm45894, Ankrd11, 2810013P06Rik, Spg7, Cpne7, Cdk10,
Spire2, Tcf25, Rhou, 2310022B05Rik, Fam89a, Fsaf1, Gnpat, Tsnax, Sipa1l2, Pcnx2, A730098A19Rik, Kbtbd3, Aasdhppt, Cwc15, Kdm4d, Deup1, Zfp266, Fbxl12os, Gm48069, Angptl6, Icam1, Raver1, ENSMUSG00000086016, ENSMUSG00000111497, Tyk2,
Kank2, Rab3d, 1810064F22Rik, Zfp810, Gm48801, Zbtb44, ENSMUSG00000111673, St14, 4930517E14Rik, Gm18820, Fli1, Tirap, Srpra, Foxred1, Ccdc15, Nrgn, Tbrg1, Zfp202, Gm16096, Hspa8, Usp2, Mcam, ENSMUSG00000097617, Nlrx1, Hinfp,
H2ax, ENSMUSG00000105072, Gm48853, ENSMUSG00000088028, Hyou1, ENSMUSG00000111088, Bcl9l, Arcn1, Kmt2a, ENSMUSG00000110773, Ube4a, Tmprss4, Tagln, Pafah1b2, Cadm1, Zw10, ENSMUSG00000105991, Ncam1, Dlat, Ppp2r1b, Cul5, Gm16124, Cib2, Chrnb4, Sin3a,
Cox5a, Islr2, Mir6385, Anp32a, Map2k5, 2300009A05Rik, Gm16759, Aagab, Iqch, Snapc5, Dis3l, Dennd4a, Aph1b, Aph1c, Gm17098, Tpm1, Myzap, Gnb5, ENSMUSG00000111348, Tmod2, Sack1b, Elovl5, Cilk1, Mei4, Irak1bp1,
Ibtk, ENSMUSG00000103715, Cep162, Dipk2a, Chst2, Gm37805, Gm28085, Tfdp2, Spsb4, Prr23a3, Pik3cb, 1600029I14Rik, Armc8, Stag1, Cdv3, Rpl29, Abhd14b, Manf, ENSMUSG00000090207, 6430571L13Rik, Cacna2d2, Gnai2, Rbm6, Mon1a, Amigo3,
Rnf123, Dalrd3, ENSMUSG00000025646, Spink8, Gm36251, Stt3b, Eomes, Oxsr1, Gm49427, Gm39456, Ulk4, ENSMUSG00000110863, Abhd5, Tmem42, Gm9856, Gm49323, Lztfl1, ENSMUSG00000077858, Jade3, Slc25a5, Ccdc160, Ct45a, Ldoc1, Magec2, Magea9,
Fate1, Prkx, Gm14860, Chmp1b2, Nxf7, ENSMUSG00000083646, Ribc1, Smc1a, Ap1s2, Fancb, Mospd2

Transcription factor: Grhl2 (grainyhead like transcription factor 2)
